Organism: Homo sapiens
Source: ChEA3 tissue library, lymphatic
Content: genes co-expressed with the factor in samples of this tissue

Co-expressed genes (300):
HLA-DRB1 MCOLN2 HLA-DQA2 HLA-DMA CLEC17A HLA-DRA IGHV1OR16-1 BIK IGHV1OR15-9 PHF21B AJ239321.3 BLNK NEUROG3 HLA-DRB3 ASMT IFNA13 SEMA4A GUCA1A CYB561A3 HLA-DQB1 WNT10A IFNA6 IGLJ1 BCL2A1 HLA-DMB
RASGRF1 IGLV1-51 KLHL6 SLC15A4 RP1-151B14.9 SLC2A5 LAPTM5 RP11-478C6.6 HLA-DOB HLA-DOA ST6GAL1 BTN2A2 SLC25A19 CLECL1 CD83 EP400P1 TAS1R1 POU2F2 RP11-330H6.5 BCL2L11 ZNF580 GGA3 LYZ CBLN3 IFNA1
POU2AF1 BNIP3P11 SPIB IFNA21 TMEM243 IFNLR1 NFKBID CLEC2D RP11-585F1.8 PTK6 DOK3 RGS13 PRKCD HLA-DPB1 ARHGAP17 ZNF603P RFPL4AP1 TRPV3 CD74 NAPSB NLRP11 RUBCNL FCRL5 SRMS NGLY1
LY6G5B SYVN1 TTC21A IRF4 IL4R CD37 PPP1R3E BLK MEF2B NFKBIE SPMIP7 CPT1B RAB30 MBD1 NPIPB5 KCNAB3 SYT17 OR7E140P COL9A2 BTNL9 IGHJ3P PRR18 BCL2 GM2A ZMIZ2
CTA-714B7.4 CYTH1 RBM6 ZC3H7A MSH5 NUP210 HLA-DQA1 WDR91 COL9A3 CD70 CXXC1 VOPP1 BNIP3P3 BCAS4 FCRL3 HLA-B FNBP1 NIBAN3 ANGPTL6 TFEB CD19 CD79A ZC3H12D MRNIP TESK1
ELL3 LPAR5 CARMIL2 RP11-75L1.2 PAX5 TNFRSF13B HLA-DPA3 CARD11 STAT6 LSS RELB SF1 ZNF789 QRICH1 PTPN2 MRPS18AP1 ENTPD4 PARP3 CSK RFTN1 AC011515.2 ZNF274 ZNF395 DUSP22 CHIT1
SOST RP11-493L12.6 PTPN1 CNR2 BASP1 RP11-811O14.1 NCF1 XXBAC-BCX105D18.9 TTLL3 IGHV5-78 NFATC2 ZNF107 ATF6B DENND4B QSOX2 RAPGEF1 TRAK1 MYO7A PCF11 RASAL1 SGPP1 GPCPD1 ALDH5A1 SLC2A11 RP11-640N20.1
NPIPB3 CD72 TSPOAP1 IQCB1 XIRP1 FCRLA LINC03040 ZNF876P ILRUN PRAG1 FANCD2 AC125634.1 TNK2 SRSF4 HLA-DPA1 ZDHHC8 TBC1D27P IGHD3-22 JADE2 RP11-554D14.4 ADPRH CD22 CYBC1 SERPINB9 RAD1P2
SNX10 PASK VAMP1 PLXNA3 DTX1 FNBP4 OGG1 STRADA SYK ZNF589 PELI1 DERL3 CHCHD6 TCF3 BRD2 STIM2 TNFAIP8 HPS4 MARCHF9 TBC1D22A CHKB-CPT1B ZNF860 GTPBP2 SPATC1 BIRC7
ACIN1 TMEM268 USP4 ASXL1 ZNF783 NPIPB4 MYOD1 RP11-393B14.2 GGA2 PLA2G7 AMPD3 RP13-685P2.7 ORAI2 PGAM1P7 PRDM2 ESR2 ATP2A3 IQSEC1 PLEKHG2 PXK YBX1P8 IRF8 SYTL1 HVCN1 MDFIC
BTK HCG4P11 USP12 KDM6B CD79B IL18BP MED26 CCDC88B GTSF1L CTC-281F24.3 MMP9 NCF1B FCHSD2 FBXO41 RERE RABEP2 TNIP1 CRTC2 RINL SIDT2 TNFSF13 SFSWAP DDX51 HNRNPDLP4 ADAMDEC1
FCMR CBFA2T3 BTBD6P1 GPNMB CYB5R2 IGHA2 IRAG2 NFATC2IP TRAF3 TLR9 ADM5 PPRC1 INPP5D TRAF5 RBBP6 MICAL1 KCNC3 MBD2 SRRM2 AC006978.6 FCRL2 LLNLF-191C12.1 BRD4 DENND1C SP140

Transcription factor: NFATC1 (nuclear factor of activated T cells 1)
